Organism: Homo sapiens
Source: Enrichr library GO Biological Process 2026
Set type: genes annotated to a Gene Ontology biological process
Resource: http://www.geneontology.org/

Genes (57):
ABI1 ADCYAP1 AGAP2 ALS2 CACUL1 CALCA CASS4 CCDC88A CDKN1A CIB1 CSF1R DDR2 DOK7 ECT2 EREG ETAA1 EZH2 GAS6 HMGA2 IP6K2 IRGM JTB KIF14 LAT LCP2
LILRA5 MAP2K1 MAP2K2 MAP2K3 MMD MMD2 MRNIP MTOR NEDD9 PDCD10 PIK3CA PTK2B PTPRC RAP1A RAPGEF2 RASSF2 RHOA RIPK1 RIPK3 SESN2 SNX9 SRCIN1 STK11 STOX1 STRADA
STRADB SYAP1 TAB2 TOM1L1 TPX2 TRAF4 UNC119

Gene list: Positive Regulation of Protein Kinase Activity (GO:0045860)
